Gene list: CTCF cerebellum mm9
Species: Mus musculus
Database: Enrichr library ENCODE TF ChIP-seq 2015
Set type: target genes near binding peaks of a transcription factor in ChIP experiments
Resource: http://genome.ucsc.edu/ENCODE/downloads.html

Genes (2000):
Gfi1b Cdc42ep2 Stmp1 Tpd52l2 Nsmce4a Gm15008 Rwdd3 Gnl3l Synj2 Erc2 Hdac10 Zfp696 Slc25a38 Mmp17 Mettl2 Paip2 Cabin1 Nek3 Cacybp Npr1 Slfn5os Crhr1 Usb1 Abhd18 Pigc
Tas1r1 Rpp21 Fbxo34 Glipr2 Bod1l Crocc Rps3a1 Tmem82 Rnf207 Ppif Zfp51 Tctn1 Zcchc4 Spr Ccny Cebpb Otud3 Sgsm2 Mical3 F730043M19Rik Snhg15 Inpp5k Ctbp1 Mir449c Atraid
Gnptab Sorcs2 Pcdhgb7 Taf1c Psg16 Cbl Csk Eif5a A330048O09Rik Celf5 Hcn1 Sema3d Sf3a3 Tm2d2 Pomt1 Amigo3 Cdc73 Stum Ppp5c Slc33a2 Mir1199 2410004B18Rik Nes Fam228b Wdr70
Uqcc2 Nudt1 Pcdha10 Alkbh2 1500012K07Rik Sphkap Itpk1 Tchp Matr3 Rab24 Marveld3 Amph 4930432J09Rik Plcl2 Tbx3os2 Chct1 Gnmt Zfta Mnd1 2010204K13Rik Katnbl1 Zfp560 Arhgap9 Cfap43 Ggt7
Ccdc38 Cemip DUSP13 Hes2 6820431F20Rik Trex1 Tmem44 Cep164 Cenps Tmem229b Wdfy2 E030030I06Rik Matn2 Rbm15b 2200002D01Rik Sertad4b M6pr Pdxdc1 Fam3a Ythdf2 Snora44 9330175M20Rik 1700016P04Rik Necap1 Lrrtm3
Timm22 Prss41 Cul4a Mapk9 Dgkz Prodh2 Swap70 Dhx16 Pgcka1 Tpcn2 Tmem208 Mir2137 Pde5a Pmm1 Epha1 BC037704 Morf4l2 Ttc5 Lrrc59 Pcdhga1 Cxcl2 Rnd3 Snx18 Chst11 Rtbdn
Rhot1 Txndc9 Trappc3l Scap Rps19 Prkcg Hoga1 Diras2 Ybey Garem2 Pla2g2d Scg2 Elovl2 Idh3g Spns1 Lmtk2 Mapk1ip1l Npff Slc52a3 Psmd6 Ddo Nabp2 Kcnq3 Stk32b Nob1
Mgll Cdk6 Pagr1a Ackr3 Gm2109 Polr3e Fam227a Adra2b Flnb Rtl9 Mrpl11 H2-T11-ps Mfsd8 Aurkaip1 Ylpm1 Or2ad1 Dhrs13 Pomk Scpep1 Bclaf3 Atf3 Apol7a Kmt2b Nsg2 Fhip2a
Stk40 Ptms Nhej1 Them6 Snora61 Rhoc Rab12 Prelid1 Cfap97d1 Sgce Snord110 Olfml2a Pbld2 Mapk1ip1 Hrk Itpa Ppa2 Adam17 Agfg1 Wnt11 Rps20 Scn3a Mir759 Mir145a Pfkl
Prdx1 4930503O07Rik Chd1l Klc2 Idh1 Nrxn2 Zfp764 Phrf1 Atp7a Tspan18 Adprhl1 Aire Snapin Ankrd39 Lrrc24 Armc5 Slc16a9 Smarcc2 Pds5a Ccdc83 Extl3 Tyw3 Sirt7 Scai Senp3
Iqgap2 Sgpl1 Wnt1 Mertk Apmap Arfgap1 Als2 Adcy7 Acss2 G530011O06Rik Atp6v0d1 Fbxo6 Ttll4 Nrarp Chadl Sumo3 Smim8 Alpl Ctc1 Stim1 Accs Nop14 Spata33 Ralgds 1700049E22Rik
Lyrm9 Got1l1 Zfp113 Rragb Gm20754 Rab29 Faap100 Bola3 Arsb Scnn1g Trav3-3 Tomm5 Tomm22 Sdc1 Mthfd1l Snhg11 Trp53 Alkbh7 Ift46 Flii Cdk5rap3 Slc25a37 Sh3glb1 Atxn1l Csnk2a2
Shroom1 Rpp14 Gm15612 Cuedc2 Myo1h Polr1f ORF61 Galr1 C1galt1 Abhd14b Ets2 Rars1 2310069G16Rik Atcay Sct BC003331 Rnf150 1700028I16Rik Ptpn9 Mfhas1 Ttll1 Trim69 Mthfd2 Cyren Amer3
Lrwd1 Fbxl9 Gpr3 Hoxd3os1 Ptpn7 Msh3 Ccdc28a Rasl2-9 Snhg16 Nemp2 Nectin1 Sez6 Spc24 Kcnmb4 Bdh2 Prnd Gm15772 MIR1965 Plk2 Smim12 Sgcz Rmc1 Anp32b Aldoa 2810403D21Rik
Coil Tsc22d2 Sema3g Sox15 Zfp773 Rpp30 Cyb5r3 Pcdh15 Cd55 Arrb2 Ezh1 Dll3 Pld2 Arpc3 Ptprr Ctxn1 P4ha1 Dlgap4 Dynlt5 9530091C08Rik Anxa7 Wwox Socs1 Csgalnact1 Rps6ka1
Coro1c Coro2a Fbxo42 Jag2 Rprm Qtrt2 Rrm2 C1rb Glt6d2 Pcdhb17 4930546K05Rik Nat8f4 Asf1b F3 Rnf144a Prss32 Hnrnpdl Pop5 5530601H04Rik Ankrd13d Atp8b5 Rpp25l Cyp1b1 Slc25a1 Tgfb1i1
Gorasp2 Trpc4 Zfp212 Nudt5 Tnfrsf11b Gdpd2 9530082P21Rik Pepf 1700037C18Rik Kif26a Tesk1 Amh Mir688 Abca3 B3gnt9 Rbm45 Rnf170 Nceh1 Setmar Ccna2 Cxcl1 Hddc3 Arhgap39 Cdh22 Rps29
Slc25a23 Zfp786 Mif4gd Mrpl34 Zbtb33 Msrb2 Yipf6 Mgat5b Parp16 Scara5 Bcl6b Scaf8 Nrp1 Enc1 Gm20753 Liat1 Mcm3ap Tirap Cpne8 Nle1 St6gal1 Pik3r5 Ccdc6 1700069L16Rik A730043L09Rik
Zfp747 Pdrg1 Trappc3 Irf9 Nt5m Rae1 Sdf4 Cpsf1 Fuz Adamtsl5 Rev1 Apbb2 Spata20 Psmc6 Hnrnph3 Rac3 Abca2 Slc16a11 Ppp1r14a Adam32 Htr1a Rhov Map2k7 Fkbp2 Foxred2
H13 Kcnh4 Ap5b1 Wbp2 Snora16a Nrtn Becn1 Trappc6b Rdh11 Sec24b Plcb3 Ppm1j Irak2 Def8 Isoc2b Ankrd2 Ruvbl2 Gpr135 Uchl5 Suox D630045J12Rik Ank2 Mettl25b Trpc4ap Zfp41
Stimate Tmem51os1 Kctd18 Sdk1 Atp6v1g2 Erich2 Asl H3f3b Asf1a Msantd1 Dnajc12 Rgs20 Ptprv Mc1r Gm3336 Lrrc71 Ranbp17 Mapk14 Nhlrc1 Aadat Rnf14 Bbc3 Megf8 Prep Golgb1
Tox4 Gng2 Dalrd3 Cdk20 Snapc5 Rpl36 Myrf Hs3st2 Grcc10 Eif5b Nkpd1 Trappc5 Fam171a1 Bscl2 Gdf5 Zyx Ttc19 Ago2 Farp1 Tmem201 Sh3glb2 Gm20199 Ascl5 1700051A21Rik Thbs1
LHFP Nfkbil1 Brwd3 4632415L05Rik Rnd2 Cnnm2 Ppox Zfp595 Nrg3 Tcerg1 Ccnc Hs1bp3 Rev3l Necap2 Tgfb3 Fntb Kidins220 Myl6 Myo5b Rab3ip Zfp948 Cdc123 Plpp6 Map2k1 Pdgfrl
Endov Dusp1 Gys1 Slc1a4 Fam220a Zfp444 Htra2 Cox19 Mdp1 Zfp809 Dnmt3a Syn3 CK137956 Parl Brk1 Smpdl3b Xylb G0s2 Zfp64 Ctcf Dipk1a Rabggta Ncoa7 Grk4 P3h4
Tafa2 Slc4a8 Ccdc59 Tert Eps8 Camk1d Gemin4 Crnde Plekhg2 Tpt1 Ints14 Rpl5 Ing5 Hoxc5 Uqcc5 Gm17762 Snhg7 Cln5 Ca10 Rflnb Asb4 Calb2 Cuedc1 Ino80dos Entpd6
Kif23 Ndufaf3 Rexo1 Fdxacb1 Arhgap26 Usp22 Hebp2 Rufy2 AW495222 1700003M07Rik Kctd12 Rpl37 Rcc1 Atp5f1d Pnisr Nr1h3 Defb36 Marf1 Ykt6 Sycp2 Ehd2 Yars2 Vps37d Actb Cep120
Stoml1 Atg101 Mir484 Mettl25 Ppfibp2 Zfp54 Narf Gm2762 Bcas1os2 Flrt3 Fmc1 Adra2c St8sia1 Gadd45a C87198 Rplp0 Foxd2os Mir148b Ascl4 Bbs10 Ntrk1 Zfp783 Tpd52l1 Spag1 Pear1
Ttc9b Noc3l Cutc Sertad1 Dcc Ccdc142 Asic5 Cct5 Pabpc4 Ints15 Rab27a Gm16796 Vps35l Bcl7c Gabpb2 Cep85 Pcdhga3 P3h3 Peg12 Erap1 Rcor2 Pou2f2 Slc39a13 Lrcol1 Aars2
Mir3086 Pals2 STRA13 Pex10 Ppfia4 Ldah Hook2 C920006O11Rik Meltf Fgf13 Psmc3ip Ankrd6 Mir5130 Dbil5 Rab10os Setd7 Piezo1 Ddx24 Cmtm3 Foxd2 Mis18bp1 A330023F24Rik Zfp536 Mc5r Rhbdf2
Bicdl2 Celf1 Adamts17 Rxfp3 Apba2 Ctsa Bend3 Lyzl6 Wdr37 Ap1g2 BC065397 Bcl2l11 Plekhg4 Midn Gm3086 Cfap68 Mrps14 Vkorc1 Dsel STXBP3A Smarcd1 Fbxo43 Dcaf12l1 Tdrp Ghr
1700110K17Rik Tmem170 Diaph1 Dnmbp Phactr3 Slitrk5 Catsperz Abtb1 Cped1 Aldh16a1 Decr2 1600014C10Rik Ppard Rpl27 Pgghg Hmgn5 Mir3960 Slc60a2-ps2 Vipr1 Ggct Taf15 Abhd14a Poc1b Cnmd S100a6
Arl2 Tsen54 Mars1 Msl3l2 Bak1 Elf4 Dpy19l1 Slc25a45 Tmem220 Caly Thnsl2 Cnep1r1 Clcn4 Nckap1 Ccin Zc3h12b Echdc1 Ndufc1 Tmem92 Gjc2 Gm13031 Denr Tbc1d25 Sv2b Tinf2
Gm16702 Ppp2cb Sco2 Abt1 Pex5 Prss23 Inpp1 Kcnk15 Dynll1 Snrpe Rin1 Psmd1 Plxna2 Ccdc177 Slco3a1 Rffl Suds3 Acaa1b Trpm5 Cars2 Gm15910 Tmem151b Crbn Rufy4 Tmem106c
Ube2o Rsph6a Sat1 Epb41l4b Slc35e4 Vps18 Tmem11 Frs3 Stag2 Eef1e1 Vti1a Gclc Hbq1b Ipo9 Lix1 Ago1 Mad2l2 Slc26a6 Hif1an Nol9 Atp5me 0610039K10Rik Aldh1a2 Elovl1 Cilk1
Mir187 Gtf2h2 Cfap276 Rrp9 Zbtb39 Pfn4 Ankle1 Zfp697 B230217C12Rik Ap3s1 Mrps12 Gjd3 Pnma1 Tprkb Spice1 Arid2 Prlhr Zfp2 Il12b Ptchd4 Apobec3 Il3ra Nudt8 Nr2c1 C1s1
Fhod3 Pink1 Peg10 Pcdhga12 Nrg2 Klhl24 Adar Syt8 Fchsd2 C1ra Ift38 Cbx2 Cdk9 Rhoq Nedd4l Rasd1 Mrpl39 Cldn1 Gli2 Caskin2 Rab2b Amotl2 Slc9a1 Man2c1 Fam135b
Ptprd Gpr160 Phlpp1 Alox12e Saal1 Snai1 Gstm1 Dapk2 Polr2j Deptor Lpcat3 Mrm2 Nectin2 Cdc42bpg Tll1 Acot11 Coq2 Cadps2 Frg1 Catip 9830166K06Rik Tmem134 Ppef2 Socs3 Gm13283
Slc2a4 Tmem232 Zfp746 Mllt1 Poc1a Mir718 Mpp3 Gpr156 Ermp1 Rasl11a Dbnl Clpb Kdm3a Brd7 Pmpcb Tmed4 Klhdc9 A630001G21Rik Lsm4 Pold1 Cmya5 Hs3st5 Clstn2 Gab1 Rab13
Dnajc22 Zfp677 Plec Pparg Tspoap1 Fbxo33 Tekt5 Ccdc124 Morn3 Golga5 Zfp52 Edn1 Timeless Ripor1 Gm14169 Sufu Pou2f1 Scarna2 Erlin2 Xtbd1 Kifc5b Steap1 Tesmin Lgi1 Cenpb
Zcwpw1 Casp2 Col6a2 Mmgt2 Vta1 Aldh7a1 Ndufv1 Gpr21 Nup210 Fgfr2 Pisd-ps1 C330022C24Rik Tctn3 C230035I16Rik Rcan2 E130018N17Rik Prkn Osbp2 E030013I19Rik 1700007F19Rik Prss57 Traf5 Mpped2 Fadd Limk2
Atmin Rnf214 Tigd2 Ehd1 Rmnd5b Prr13 Bms1 Fxr2 1700016H13Rik Paqr8 Eif2s1 Grk5 Gins4 Tap2 Ndufb7 Cnnm3 Ube2e3 Fam133b Gm11627 Hspb9 Apoo-ps Scaf11 Klhl11 Tmem260 Pcid2
Psmc4 Duoxa1 Amdhd1 Mapk3 Olfm3 Slc47a2 Zfp60 Ttc21b Mc3r Tmem65 Gm14207 Mtmr6 Cideb Tnnt3 Tbata Smim1 Atp2b2 Rsf1 Adra1b Mcph1 Usp50 Creb3l1 Ap1m1 Chek2 Psip1
Nit2 Myo1d Rilp Wipf2 Slc12a5 Btbd16 Icam4 Dusp8 Tedc1 Gm7457 Slitrk4 Abcb8 Rab4b H3c6 Chmp1a Ep400 Bambi Hsd3b7 Gaa Cyb561d1 Pde1c Epb41l4aos Slco5a1 Thbs3 Slc27a4
Eef2kmt Tm7sf2 Pxn Fem1a Dgcr6 C1ql4 Ydjc Fcho2 Sulf2 Atl1 Fh1 Bcap31 Haspin Adcy5 Mir2861 T2 Tcerg1l Pcbd2 Itih1 Ube2t 4833412C05Rik Sned1 Ubl4a Cpe Aloxe3
Cds2 Gmfg Matcap2 Sp3os Commd1 Itga4 Snx16 Irak1 Plin3 Pcdha12 Irak3 Elob Cbln1os Avl9 Pafah1b3 Gatb Clcn3 Cd164 Atg12 Zfp385a Dnm1 Uck1 Cdk18 Chrna7 Aqr
Spag7 Tram1 Reps1 Zzz3 Hectd3 Rpl11 Col23a1 BC004004 Setd2 Cxxc1 Ppifos Mir5132 Prkag3 Tjp2 Pcdhga11 Gli1 Slx1b Gm15408 Map3k15 Cntrl Znrf1 Tmpo Naa50 Zfp868 Get1
Slc36a1 Cd300lg Garem1 Elfn1 Dip2b Rpl32 Tmod4 Neurl1a Ndufa6 Ect2l Kcnj6 Pstk Dusp12 Alkbh4 Yae1d1 Upk2 Gnpda1 Zfp280b 1700072B07Rik Utp25 Fam161a Lrrc15 Slc37a2 Dagla C1rl
Smc3 Lacc1 Fam98b 4930528A17Rik Cdipt 2310001H17Rik Ror1 Rora Tgm2 Nomo1 Cabyr Tle3 Rgs9 Tent5b Lrp10 Mea1 Plxna1 Hexim1 Flvcr2 Gm16897 Det1 Atxn7l1 AV051173 Acot9 Csmd3 Ush1g
1700025N23Rik Mrps33 Rhog Tpr Rnf139 Carmil1 Cbln1 Rcc2 Nop10 Usf2 Elf3 Ndufb10 Mettl24 R3hcc1 Dop1a Dnm3 Snrpd1 Pex1 4930412C18Rik Btbd6 Nr6a1 Zfp638 Spmip4 Pcsk7 Eif2s3x
Mir762 Nipal3 App A230108P19Rik Pcdhga2 C330018D20Rik Thumpd2 Rwdd2b Mob3b Polr2c Snhg17 Pcdhgb5 Bcl7a 4930405A21Rik Stx3 Nol4 B230217O12Rik Zfp704 Mxd3 6530411M01Rik Bmyc Epdr1 Cnpy1 Itgb1 Pex39
Trrap Insyn2b Wfdc10 Nxph3 4930481A15Rik Gnas Mtres1 Mien1 Sfn Gimap5 Pisd Gm9920 Epb41l4a Cadm1 Nus1 Samd4b Fbxo7 Ajuba Ramp1 Pcdhgb1 Gatad1 Tns1 Med23 Mast1 0610040F04Rik
Lrig2 Mir1897 Firre Fmnl3 Haus4 Zbtb34 Alcam Bysl Mtf1 Tsc22d3 Atg16l1 Srgap1 Clu AI413582 Neu1 Lrrc66 1110038B12Rik Tmem63c Med20 Ppfia3 Sbk2 Rpl10a Elapor1 Inpp5e Mettl27
Hcn3 1700034H15Rik Nt5c1a Ttpal Slc37a1 Kansl1 Phkg1 Zdhhc18 Mdm2 E330013P04Rik Lmo1 Plpp5 Cbr3 1700010I14Rik Wdr41 Itga3 Tfeb H2ac21 Gm15663 Serpinb9 Homer3 Ocrl Rint1 Bambi-ps1 Mtfp1
Scgb1c1 Coxfa4l3 Ccdc85a Tab1 Nat8f1 Pisd-ps3 Sf3b2 Ngdn Spg7 Rex1bd Tor1aip1 Rasgrp1 Rtn2 Tbc1d4 Slc22a23 Fancl Ccr10 Eif3g Adrm1 Or10q12 Exosc6 Slc25a5 Atp6v1d 4933427E11Rik Synm
Flt3l Pdlim7 E230016M11Rik Pdzd9 Eif3f Rnf8 Abcc5 Lrrc75a Cdh24 Fam3c Nae1 Snora17 Gm5126 Sap25 Snx33 Slc25a28 Aamdc Stk4 Mgst3 Ppp4r3b Rapgef3 Upf3a Kcnk13 Ndufab1 Rasal1
Krtcap2 Rgcc Ndufv2 Ddx47 Trmu Plekhg5 Tcaf2 Rps14 Atp2c2 Lrrc36 Gm18409 2410124H12Rik Usp9x Tspan1 Cacna1i Rai1 Itga9 Trim2 Ino80d Npc1 Zswim7 Capn1 Zfp777 Kifc1 Pcdhga10
Rerg Esr2 Eid2b B9d1 Carm1 Neurl2 C2cd4b Gm13286 Ro60 Actr1b Tnfrsf21 Bpi Ap4e1 Rbm4b Exog Cercam Rdh14 Gosr1 Ddx46 Zbed3 Tnk2os Ncbp3 Timm21 Pde4a Ptprm
Zfp90 Grm1 Fam131b Megf10 Drc4 Sema5b Ciao3 Bcl2l1 Ramac Cfap46 Lrrc7 Sik2 Ciz1 1700030A11Rik Nck1 Nckipsd Tango6 Lrrc3c Utp3 Bsg Ttll6 Nsfl1c Mipep Ncald Dctn1
A830018L16Rik Tnfaip3 Wrap53 4930511A02Rik Pcdhgc3 Adra2a Drd1 Fgd6 Rtn4r Vegfa 5730420D15Rik D5Ertd605e H2bc26 1700017G19Rik Ccdc88c Cerk Mir1904 Gga1 Arhgef17 Dhrs4 Ssr4 Ubqln4 Lgi4 Tmem14a Fbl
Slc12a9 Zpbp Spata6l Slc25a22 Aup1 Itga10 Tgfb1 Zfp593 Bptf Ankrd52 Gm13003 Aaas Slc35b2 Fam171a2 Vsir D330050G23Rik Drc8 Ahcyl1 Ndufaf6 Arf6 Dnajb9 Tsfm Afap1l2 Plcb1 Zng1
Sncb Polm Fam222a Lamtor2 Prkag2os1 Prcp Hmg20b Nudt17 Pcnx2 Rnf141 Zfp729a Rrp1 Ccdc121 Creg2 Man2a2 Slc30a1 Scarb2 Ctso Slc9a4 Atp5mc2 Pknox2 Cab39 Antxr1 Il27ra Sh3pxd2a
Pik3c2b Syngr1 Trib3 2610005L07Rik Drc2 Dtd1 Calca Traf6 Hs6st2 Itga8 3110040N11Rik Lrrc49 Slc6a8 Osbpl7 Atpsckmt Ankrd46 Mapt Oxct1 Mlst8 Shcbp1 Ndufs2 Pla2r1 Tle2 Rtn4 Rubcnl
Pcdhga7 Spsb2 Sys1 Ap5s1 9530052E02Rik Idua Ints1 Ccdc126 Csnk2b Tmem191 Cblc Zfp619 Nifk 4933412E12Rik Ywhag Meis3 Ctdsp1 Meaf6 Rhox11 H4c11 4931440P22Rik Map3k5 Psmd11 Ccdc122 Exd1
6720483E21Rik Adap1 Jrk Dennd10 Fbxl22 Capn2 Alox12 Pds5b Rnasel Cdk5r1 Hipk3 Ppp1r13l Sdad1 Lsmem1 Spart Rpl18a Hbq1a BC030867 Tex22 Kifap3 Trim65 Ppp1ca Alox8 Apoo Nphp3
Mycn Rtca Ftx Mmgt1 Slco2b1 Kcnj11 Kif17 Fimp1 Il6 P2ry6 Pml Ocel1 Utp6 Akap17b Rpl13a Gng8 Usp51 Wbscr25 Spag6 Hnrnph1 Zfp341 Galnt13 Tcf7l1 Edrf1 Mettl21a
Mus81 Limd1 Mrpl23 Eva1c Asap2 Arhgap42 2310069B03Rik Cfap100 Uqcrc2 Rbis Gfm1 Pigz Col27a1 Mbd1 Vcf2 Oma1 Dhfr Tmcc2 Foxs1 Cracdl Dpp8 Pcdhgb8 Dync1li2 Ptpn2 Tmem51
Ttyh1 Kctd19 Mrpl33 Fbxo32 Npdc1 Grk2 Gpank1 Pgap2 Prxl2c Lrp8 Serinc3 Nme1 Thap11 Adnp Snord99 Dhx57 Ube2ql1 Rpgr Ikbkg Cimip5 Macroh2a2 BC024582 Ddx41 Fbxo9 Cdk17
Rrbp1 Ablim3 Fanca Ddias Pgam5 Zfp319 Rbm48 Zdhhc6 Mrm1 Ehd3 Sez6l Mafa Mrpl38 Tppp3 Rbpjl Oat Acot2 Adck5 Dop1b Cst6 Rps17 Ppm1f Gcc1 Rhou B3galt6
Prmt3 Dtwd2 Rpl36a Chd9 Gm10584 Upk3a Syt7 Atad2b Aipl1 Secisbp2 Nkiras2 Isg20l2 Ddx20 Rfc2 Cyb561 Cdc26 Ocstamp Dpysl3 Stox1 Nt5c Cplane2 Ythdc2 Gucy1a2 Usp47 2310015A10Rik
Mcm5 Pcnt AU021063 Mrpl17 Tamm41 Polr3a Hoxa10 Lyzl4 Ephb3 Pitpnm1 Map4k5 Plpp2 Api5 Mrgpre Vstm2l Sik1 Il20ra Cwf19l2 Alyref2 Rnf43 Gtpbp4 Relt 2900060B14Rik Ppp1r9b Ube2q1
Aox3 Tmem242 Cryz Gclm Snx19 Fbxl6 Cnih1 Nrn1l Gas2l1 Prima1 Nlrx1 Edar Hmgcs2 Med11 Glra1 Zfp639 Srp9 Spock1 Ppp2r2a Smyd3 Arl8b Nek5 Kctd11 Slc13a5 Pafah2
Palm Polr2h Glipr1l1 D630041G03Rik Pcbp2 Lpcat4 Hapln2 Ccdc201 Dazl Ptpru Sik3 Mrps16 Faf2 H4c3 Scn8a Dnpep Gm5468 Mrap2 Snx11 Trim46 Foxj1 Ccbe1 Zc3h7a Pxylp1 Trp53i11
Sybu Cryba2 Trio Ifit2 Brpf3 H2ac25 Cgnl1 Parp3 Fam199x Lgr6 Sec31b Sfxn3 Tfdp2 N4bp2l2 AA388235 Rbm43 Gigyf1 Pip5kl1 Uckl1 Ptpre Lamc1 Zfp282 Ttc34 Ddx18 Gm2011
Grin2b Snhg26 Tpgs1 Atp5mj Sorl1 Ctnna2 Fpgs Bola2 Mir5122 Rasgef1c Esco1 Tgfa Slc30a5 Ddah2 Tnr Gdpd1 Tafa5 Slc5a6 Ppdpf Fxn Eeig2 Ripor3 Adsl Chmp1b2 Selenom
Aip B230208H11Rik Gm13277 Zfp710 Slc35b1 Pih1d1 Fgf15 Kptn Prpf18 Hcrtr1 Gpr108 Nme6 Ppp2r2d H2-T23 Crls1 Zmym2 Zc3h14 Ube2l6 Mtus2 Rad51d Dhx34 Uggt2 Adora2a Fam241b Haus7
Nol11 Med13 Dctpp1 Sgsm1 Kdm1a B4galt6 Zfp219 Mfsd6l Exoc8 Grn Copg1 Mcidas Cntfr Galnt4 Tiparp Fgf7 Abcd1 Sars2 Unc45a Minpp1 Tstd3 Mat2a Lig4 Nppc Pcdhac1
Tmem141 Or2c1 Necab2 Rraga Cog2 Pcnx1 Map7 Mical2 Nbn Ltbp1 1700022H16Rik Pex7 Cox15 Vezt N4bp2 Cul5 Ccdc191 Jagn1 Slc35f1 Chp1 Dusp23 Fbxo47 Dyrk3 Ccdc90b Zfp398
Cstdc2 Rab32 Hook3 Dph7 Tph2 Mir1893 Wscd1 D030056L22Rik AA387883 Abcd4 Psma1 Scrn2 Khk Timp2 1700016L04Rik 4930521E06Rik Wdr18 Ttc12 Erfe Nol7 Vps4a Osbpl3 Fam151b Med18 Cdkn2b
Elavl4 Dapk1 Hs3st1 Nr1i2 Cd276 Gm4285 Ube3d Pcdhgb6 Ext2 Ess2 Sesn3 Got2 Xkr6 Usp2 B4galnt1 Ryr2 Mrps2 Kif1b B3glct Rnf215 Letmd1 Ovca2 Atxn2l Ephb1 Rfc3
Cox14 Nuf2 Naprt Ccdc71l Qser1 Tmem158 Dbt Sema4c 4930579G18Rik Naa20 Gm16845 Cpne4 Wnt7a Tcam1 Rpl26 Lancl3 C1qbp Amz2 Paxbp1 Kcna7 Tbc1d21 Klhdc3 Cenatac Pacrg
